GO term: indole-3-acetaldehyde reductase (NADH) activity
Species: Candida parapsilosis CDC317
Database: Gene Ontology annotations
Description: Catalysis of the reaction: indole-3-ethanol + NAD+ = (indol-3-yl)acetaldehyde + H+ + NADH.
Identifier: GO:0047018
Parent terms: is a alcohol dehydrogenase (NAD+) activity
Aspect: molecular function
Evidence codes: IEA electronic annotation

Genes annotated directly (1):
- CPR-C1: enables, IEA
